Organism: Homo sapiens
Source: ChEA3 tissue library, cervix
Content: genes co-expressed with the factor in samples of this tissue

Co-expressed genes (300):
DDX31, FAN1, AHCTF1, HEATR1, XPOT, FANCI, WDR3, FASTKD3, SPIN3, TBC1D31, SLC38A1, CSGALNACT1, MTRR, TSR1, NFXL1, INTS10, TFRC, XPO5, IARS1, WDR75, DCLRE1A, STAT5B, DMD, BRCA1, ECPAS,
MTHFD1L, FAAH2, EXOSC2, ANAPC7, NAA25, MSH3, LSG1, AC243945.1, NUP88, ANAPC1, NCR3LG1, UTP20, IQCB1, LARP4, NUP107, FANCB, PARPBP, NUP155, CDC6, TTI1, INTS4, MARCHF6, ATAD1, BMP5, DCAF13P3,
DIS3L, TAF4B, SHTN1, TXNRD3, KANSL2, IREB2, TOPBP1, SRSF10, BTAF1, NUP160, NUP62CL, KIF23, POLR1B, SLC16A1, RBBP7, CTPS1, ME3, CDC45, CCDC14, GAPVD1, RPSAP13, ATR, MGA, TXLNG, KNTC1,
FBXL4, LRPPRC, DHX15, GFM1, MRRF, POLA1, EIF5P2, RMP64, KIF21A, SDHAP3, RIF1, EEF1A1P3, RP11-30L15.4, VN2R10P, SENP1, SCML2, ATAD2, WDR35, PARP6, WAPL, ZDBF2, SELENOI, MLH3, AP4E1, POLE2,
GNL3, KRT8P39, NUP205, FAM156A, NPM1P9, TAS2R31, NUP98, RP11-564D11.3, TRIM27, KIAA0753, CPLANE1, MARS1, GNL3L, SYBU, FAM86C2P, WDR45, TAS2R19, HEATR6, GEMIN5, PACRGL, RP11-556O9.4, GPAM, PDE1A, CTC-455F18.3, TRIT1,
SPG11, SLC38A2, TAS2R14, YARS2, YY1P1, POLQ, UBR1, TAF2, RP11-293G6__B.8, DNAJC10, RFC4, TTC19, ANAPC5, TRA2B, USP9X, MDN1, SMG1P2, MBTPS2, SF3B3, PTCD2, RANBP17, SPICE1, MCM8, LARS1, GLCE,
IDE, CTPS2, RP11-445J14.1, RFC5, SLC25A36, MYO19, DDX20, CPT1A, RP11-508N12.3, NSUN2, AC064850.4, GMPS, RBM39, IPO11, MCM3, SPIN2A, PUS7, TARS1, SLC18B1, TAS2R15P, DDX21, CNTF, NUP153, VPS13A, AC005042.2,
YY2, ICE1, RP11-56B16.1, AFG3L2, ICE2, HERC2P9, SMG1P3, WEE1, EIF3FP1, SNTB1, SEMA6D, ANGEL1, WDR76, UMPS, CH17-258A22.4, OTULIN, ELAPOR2, NADK2, TUBGCP5, ACAD9, TAS2R50, PMS1, CTD-2651B20.4, DKC1, ZNF507,
RP11-578F21.1, USH2A, ALG10B, INO80, RP11-75A9.3, ZNF182, RBM22P4, GTPBP2, AKAP10, GTF2H2C_2, NAP1L4, INVS, DNM1L, NOL8, RFWD3, METTL3, NOC3L, CEP295, SMYD2, RDH10, RRM1, MKS1, SMC4, ZCCHC8, ZFR,
SRD5A1, ALMS1, GEN1, PAWR, CPS1, CCDC138, ZNF740, IL17RB, GPHRB, RP11-674I16.2, SPIN2B, DNAJC19P1, NAA35, SACS, RAB3GAP2, SUPV3L1, RP11-365D9.1, NOP56, GPR156, SLC46A1, RP11-343C2.10, OGT, ZNF195, ZNF41, INTS7,
HSPA8P19, DHX36, CCNB1IP1P1, SINHCAF, RP11-632K20.7, MSH6, TUBGCP4, XPO1, JADE3, RP11-758G22.2, PRKDC, ASPM, NIPA1, GPHRA, TOP3A, WNT10B, RP11-107K17.2, HACD3, NAT10, MTND2P32, UGGT2, TOP2A, MATR3, RP3-339A18.3, TSEN2,
CENPP, FANCM, HSPA9, PRTG, RYKP1, RIMKLB, NCBP1, SCAF11, SCML1, TOM1L1, ZNF239, TAS2R30, RALGAPA1, PHLDB2, DDX18P1, NF1, HEATR5A, USP24, KLRC2, CLASP2, SETD6, GOLGA8B, RP11-227D13.2, MTARC1, DNA2

Transcription factor: PRMT3 (protein arginine methyltransferase 3)
